Organism: Homo sapiens
Source: ChEA3 tissue library, cervix
Content: genes co-expressed with the factor in samples of this tissue

Co-expressed genes (300):
RPS4XP14, RP11-259F16.3, FTOP1, CNOT6LP1, ZFY, HMGB1P41, ZDHHC22, CTA-440B3.1, RP11-1060J15.5, RP11-665C16.1, UBE2QL1, RPS15AP17, MYL6P5, ZNF209P, HMGB1P9, RP11-841C19.1, RPS6P2, RPL10AP5, PCMTD1P2, NIFKP2, RP11-348M3.2, ACTR3P2, RPL23AP63, CTD-3066C23.1, ARF4P1,
RPL23AP22, CLEC4F, FABP5P11, RP11-213G2.5, FTLP5, H3P12, AC005019.2, RP11-94D20.1, RP11-63E16.1, RP11-397P13.7, UPK3A, RPS11P7, RPL12P26, RP11-110J1.2, LOXHD1, RP11-5P22.1, RPL32P31, EIF2S2P2, OR2C1, SULT6B1, RPL12P29, ZNF807P, CAP1P2, RPL15P20, RPL12P27,
EEF1B2P1, RPS3AP24, UQCRFS1P2, RP11-1036F1.1, PLA2G5, AC007899.3, SLC25A5P5, ANP32AP1, LRRC39, UQCRBP1, AC104843.3, NOC2LP2, TRIM71, NPM1P30, TMEM210, RPS7P3, RP3-375P9.2, RPS26P3, FO538757.2, OSR1, RP11-353H3.1, RP11-570G20.1, HSPA8P9, DDX11L9, EN2,
RP11-129B9.1, SLC5A12, ARHGAP6, AL353662.1, ZMYND15, RP11-458I7.1, RP11-331F4.4, RP11-6C10.1, FMO1, HTATSF1P2, RP3-340H11.2, ZNF425, PTMAP1, RP11-365H23.1, RPSAP21, RPL7AP60, RP11-1072N2.2, GOLGA6L4, DUSP18, OR4A14P, MT1L, RPL6P12, PSMB3P2, TNFRSF17, RP13-926M18.1,
SCTR, RPL11P5, RP11-805L22.2, AC010677.5, SLC6A4, CABP1, AC006539.2, EEF1DP3, RPL7P25, RP11-3K24.3, TFF2, RP11-159H3.1, RP11-849F2.10, RP11-697N18.1, RPL6P30, VRTN, RPL30P14, RPL6P25, ZIK1, RP5-1068B5.1, SEZ6, RP3-334F4.2, CTD-3105H18.14, RP11-371E8.4, TM4SF5,
RP11-334L9.1, RP11-715J22.1, TNFSF18, RPL12P19, RP11-558O12.1, HOPX, ERMN, TAF9BP1, NCR1, RP11-382N13.1, CDNF, ETFRF1, RP5-988G15.1, RP11-1396O13.2, HPGDS, ITGB7, CTA-85E5.6, TBC1D19, BORCS7, FLJ42102, RPS15AP25, HYAL4, MTM1, AC008753.3, RP11-452K12.6,
SLC9B1, L3MBTL4, CENPS-CORT, CD207, CYP8B1, KBTBD3, PYHIN1, SLC5A2, RP11-722G7.1, IL22RA2, RPS15AP12, DLEU7, ATG4A, RP11-356O24.1, RP11-254G11.1, XPA, AC092798.2, SCG5, F2RL2, RP11-323I15.2, MAP1LC3B2, BLNK, RGN, TTPA, CYP7A1,
RP11-465N4.2, DPP10, SEC14L3, SRRM1P3, FCRL3, PTMAP3, GAPDHP14, ERV3-1, CTD-2192J16.20, RPL21P123, CTD-2410N18.1, VENTXP4, CCDC62, RPL19P21, CTLA4, ZNF484, AC073900.4, RP11-296O14.1, RP11-64K12.1, TNFRSF8, RP11-165H4.2, BRD10, HVCN1, CD244, CST7,
ZNF157, RPL23AP11, AC005534.6, RPL3P3, CCL19, SH2D3C, TRPM6, RPS15AP24, ZNF221, APOBEC3H, OPRM1, KRT26, RP11-346C16.4, ASPHD2, RP11-1217F2.1, VENTX, RPL36AP41, ZNF468, CNEP1R1, NACA2, RGPD1, FAXC, RPS7P10, SEPTIN7P9, HSPD1P1,
AC005262.4, CCDC146, RPL6P29, AL590235.1, RP11-488C13.1, RSPH4A, KCNAB1, GNGT2, LIN7A, ADTRP, HACD4, VWC2, TMEM273, RPS4XP11, RP11-8J23.1, SLC4A8, TPO, ITGA4, RP11-643G16.4, RP5-994D16.12, AC074141.1, TMEM176B, PTCHD1, TRDMT1, RP11-12A2.1,
TEFM, RP11-146N23.1, ADPRM, MUC15, RP11-58A11.2, RP11-219I21.1, RPL6P21, HRH4, FAM107A, CD300LD, APOC4-APOC2, HLA-DRB5, P2RY10, LRRC49, APOF, EBI3, CATSPER1, RP11-3K24.1, RP11-278C7.1, NAT1, CCR2, KLHL20, ZNF846, RP11-288E14.2, SLC25A30,
RP11-134F2.7, TMEM144, SLC26A8, SLC10A7, RPL35P3, ZNF136, RP1-89D4.1, TNNI1, TM4SF20, TMSB15B, CTD-2179L22.1, GSPT2, ANKRD7, RPL21P8, SNHG33, RP11-390M11.1, CDC40, RPL12P17, RP11-492D6.3, TSTD1, RPL21P10, RPL21P65, RPL3P6, ACTR6, ANKRD49

Transcription factor: ZNF441 (zinc finger protein 441)
